tRNA (m1A) methyltransferase complex
Saccharomyces cerevisiae S288C, Gene Ontology annotations

A protein complex involved in the catalysis of the formation of the modified nucleotide 1-methyladenosine (m1A) in tRNA. In yeast, it is a heterotetramer of two subunits, Gcd10p and Gcd14p, while in bacteria and archaea it is a homotetramer.

Identifier: GO:0031515
Parent terms: is a tRNA methyltransferase complex
Aspect: cellular component
Evidence codes: IBA biological aspect of ancestor; IDA direct assay; IEA electronic annotation; IPI physical interaction

Genes annotated directly (2):
- GCD10 (tRNA 1-methyladenosine methyltransferase subunit GCD10): part of, IDA PMID:10779558; IPI with GCD14 PMID:10779558; IPI PMID:27582183; IEA; 1 more
- GCD14 (tRNA 1-methyladenosine methyltransferase subunit GCD14): part of, IDA PMID:10779558; IPI with GCD10 PMID:10779558; IPI PMID:27582183; IEA; 1 more
